multi-organism intracellular transport
Homo sapiens, Harmonizome dataset GO Biological Process Annotations 2015

An intracellular transport which involves another organism. (Gene Ontology, GO_1902583)

Link: http://amigo.geneontology.org/amigo/term/GO:1902583
Set type: biological process

Genes (32):
TSG101 THOC2 NMT2 DYNLT1 TAP2 VPS37C KPNA1 CD209 DERL1 XPO1 VPS37B DDX39B KPNB1 THOC7 VPS37A UBC KPNA3 RAN RPS27A THOC6 THOC1 ALYREF THOC5 VPS37D CLEC4M
UBA52 VPS28 IFIT1 TAP1 NUP153 THOC3 UBB
